Phenotype: mesothoracic leg disc
Species: Drosophila melanogaster
Database: FlyBase phenotype annotations (phenotypic class, or the anatomical structure affected)
Description: Imaginal disc of the ventral mesothoracic segment. Precursor of structures of the adult ventral mesothorax including the mesothoracic (2nd) leg.
Identifier: FBbt:00001782
Synonyms: 2nd leg disc; T2 leg disc; ventral mesothoracic disc
Parent terms: is a leg disc; part of larval mesothoracic segment

Genes whose perturbation gives this phenotype (13):
- Dll (Distal-less): Dll<17> (larval stage) PMID:9303541
- Antp (Antennapedia): Antp<25> (somatic clone) PMID:20727877
- amon (amontillado): amon<C241Y> PMID:19559693; amon<Q178st> PMID:19559693
- InR (Insulin-like receptor): InR<E19> PMID:8603594; InR<93Dj-1> PMID:8603594; InR<93Dj-4> PMID:8603594
- l(2)k04301a (lethal (2) k04301a): l(2)k04301a<k04301a> PMID:8224829
- wg (wingless): wg<Sp-1> PMID:8846894
- ss (spineless): ss<aSc> (larval stage) PMID:9449463
- ex (expanded): ex<e1> PMID:8269855
- l(1)7Ad (lethal (1) 7Ad): l(1)7Ad<3> PMID:17246118; l(1)7Ad<1> PMID:17246118; l(1)7Ad<10> PMID:17246118; 7 more
- TfAP-2 (Transcription factor AP-2): TfAP-2<unspecified> (larval stage) PMID:11262225
- l(2)k11512 (lethal (2) k11512): l(2)k11512<k11512> PMID:8224829
- dlg1 (discs large 1): dlg1<7> (larval stage) PMID:2471660
- ft (fat): ft<k07918> PMID:8224829
